Organism: Mus musculus
Source: RegNetwork

Targets (476):
6430548M08Rik, 9530068E07Rik, Aak1, Abcc1, Abhd8, Acrbp, Actr1a, Acy3, Adam19, Adamts6, Adat1, Adgrb1, Adgrg2, Adgrl1, Ager, Agps, Ahcyl2, AI118078, Amer1, Amotl1, Anapc16, Ankef1, Ankfy1, Ankrd13b, Ankrd44,
Anks1, Aph1a, Arhgap36, Arid5b, Arih1, Arpp21, Atp2b2, Atp6v0a1, Atp8b2, Atxn1, AU021034, Aup1, Azin2, Barx1, Batf3, Bbx, BC017158, BC029722, Bcat2, Bcdin3d, Bcl11b, Bcl2l1, Bcl2l2, Bcl3, Bclaf1,
Bmerb1, Bmf, Brpf3, Bsdc1, Btbd3, Cacna1e, Cacnb4, Cadm4, Calm3, Capn12, Casc3, Cbx5, Ccdc136, Ccl19, Ccnd3, Cd247, Cd320, Cd72, Cdh22, Cdh3, Cdh8, Cds2, Cebpa, Celf2, Cemip2,
Cenpb, Cep85, Cflar, Chkb, Chl1, Cic, Cimip3, Clcn4, Cnbp, Cnga4, Col5a1, Cops7a, Cops7b, Copz2, Coro2b, Cplx2, Cpsf2, Cr2, Cryab, Csnk1g1, Csnk1g3, Ctcf, Ctdnep1, Cul2, Cytl1,
D430041D05Rik, D730002M21Rik, Dad1, Dag1, Dagla, Dclk1, Dennd5b, Dgka, Dhx16, Dicer1, Disp3, Dlg3, Dmrtc1c1, Dnajc27, Dnm3, Dolpp1, Dpy19l1, Dus2, Dusp1, Dusp9, Ebf1, Edc4, Efna3, Eftud2, Egflam,
Egln2, Ehmt2, Elk1, Elmo2, Eml2, Entpd5, Epb41l1, Epha8, Ephb3, Erg28, Esrp2, Esrra, Ets1, Etv6, Fabp9, Faf2, Faim2, Fam110a, Fam168a, Fam20b, Fam53c, Fancc, Fat3, Fbxl14, Fbxl16,
Fbxl19, Fbxl20, Fbxo42, Fem1b, Fgd3, Fgf18, Fgfr1, Fkbp8, Flnc, Fmnl3, Fndc3a, Frmd4a, Fxyd7, Fzd5, Gal3st3, Gdap2, Gdnf, Ggt7, Gip, Gjd2, Glod5, Gls2, Gmeb1, Gmppb, Gnao1,
Gnb2, Gpd1, Gpi1, Gpr153, Gpr39, Gprc5b, Gpsm3, Gria3, Grik5, Grin1, Gsg1l, Gsk3b, H6pd, Hdac9, Hdhd5, Herpud1, Hip1, Hmbox1, Hnf4a, Hnrnpa1, Hnrnpa2b1, Homer1, Hsd3b1, Htr2a, Htr2c,
Hycc2, Igf1, Ighmbp2, Il12rb1, Ilk, Ing4, Ino80d, Insr, Ip6k2, Iqsec2, Iqsec3, Itga5, Itga9, Itgax, Itsn1, Ivl, Jagn1, Kcnc1, Kcnc3, Kcnc4, Kcnf1, Kcnk5, Kcnq2, Kcp, Kctd7,
Kif1b, Kif9, Klf15, Klhl14, Kmt2a, Krt84, Larp1, Ldb3, Lmna, Lmtk3, Lrrc20, Lrrc28, Lrrk1, Lrrn2, Lrrtm1, Lsm3, Lyl1, Lyn, Lypd3, Macf1, Magee1, Magix, Man2b2, Manf, Mapk1,
Mapk8, Mapre3, Mark2, Maz, Mcf2l, Mecp2, Megf11, Mei1, Metap1, Mga, Mief2, Mier3, Miga1, Miip, Mmp24, Mrfap1, Msantd3, Msi2, Mtfp1, Mtmr2, Mybpc3, Myo1c, Myo9a, Naa35, Nat6,
Nav2, Nav3, Nckipsd, Ncor1, Ndst1, Nectin4, Nfat5, Nfatc3, Nfia, Ngfr, Nkx2-9, Nlk, Nol4l, Npas3, Nptx2, Nr6a1, Nras, Nrp1, Ntn1, Oas1d, Oas1h, Olfml1, Onecut2, Opalin, P3h1,
Palm, Pan3, Pappa, Pax8, Pcif1, Pcnx1, Pcolce, Pcyt1a, Pde6h, Pdzd2, Pex5, Pex6, Phb2, Phf21a, Phldb1, Phlpp2, Pi4k2a, Pip4k2c, Pkia, Plce1, Plch1, Plk3, Plxna2, Pnma3, Podnl1,
Pom121, Ppp1r1b, Ppp1r3f, Ppp1r9a, Ppp2r5e, Ppp3cb, Ppp4r1, Ppt2, Prickle2, Prkcb, Prx, Psrc1, Ptafr, Ptbp1, Ptpn14, Pxn, Rab37, Rabac1, Rad54l2, Ralgapa1, Ralgps2, Rap2a, Rarg, Rasl10b, Rassf1,
Rassf4, Rcan2, Reg4, Relb, Rem2, Rflnb, Rgn, Rgp1, Rhoa, Rhot1, Rhox2e, Rock2, Rprm, Rps6ka1, Rsrp1, Rtl6, Runx3, Samd12, Scamp5, Sdc3, Sec14l1, Sec31b, Sel1l, Selenoi, Sema3b,
Sema3g, Serpinh1, Setd7, Sgms1, Sh3kbp1, Sipa1l1, Slc19a2, Slc24a2, Slc27a4, Slc30a10, Slc38a3, Slc5a3, Slc6a2, Slc6a20a, Slc7a14, Slc8a2, Slco3a1, Smg5, Smg7, Snrpa, Snx30, Sox12, Spats2l, Spg7, Spmip6,
Srp68, Srpra, Srsf1, Sstr3, St3gal3, St8sia2, Stau2, Stk36, Sys1, Taok1, Tapt1, Tbl1xr1, Tcap, Tcea3, Tcf4, Tdh, Tdrd9, Tet3, Tfcp2, Tgfbr1, Thbs3, Tle3, Tln1, Tm9sf4, Tmco5b,
Tmem127, Tmem134, Tmem248, Tmem54, Tmtc2, Tnc, Tnfrsf11a, Tnk2, Tnrc6b, Tor2a, Trabd2b, Trib2, Trim11, Trim45, Trp53inp1, Trp63, Tsku, Tspan14, Tspan18, Ttbk2, Ttll10, Ube2o, Ubr3, Ubxn10, Unc5a,
Vac14, Vamp2, Vamp8, Vav1, Vldlr, Vps11, Vps37d, Vps39, Wap, Wdr19, Whrn, Xpnpep3, Xylt2, Ybx2, Zbtb43, Zbtb7b, Zbtb7c, Zfp148, Zfp275, Zfp362, Zfp655, Zfp704, Zfp747, Zfp827, Zmat3,
Zswim5

Regulator: mmu-miR-330-5p
